BL2994 (CRTC2)
Homo sapiens, Harmonizome dataset NURSA Protein Complexes

Set type: protein complex
Association: protein-protein complex associations by identification of protein in complex recovered using IP-MS
Measurement: protein complex by immuno-precipitation followed by mass spectrometry

Genes (65):
- EPO (erythropoietin)
- CCDC157 (coiled-coil domain containing 157)
- TUBA3E (tubulin alpha 3e)
- MED30 (mediator complex subunit 30)
- KAT2B (lysine acetyltransferase 2B)
- RPS19 (ribosomal protein S19)
- ACTG1 (actin gamma 1)
- TUBB (tubulin beta class I)
- BORCS6 (BLOC-1 related complex subunit 6)
- UBA52 (ubiquitin A-52 residue ribosomal protein fusion product 1)
- HSPA8 (heat shock protein family A (Hsp70) member 8)
- HSPA5 (heat shock protein family A (Hsp70) member 5)
- FRYL (FRY like transcription coactivator)
- NUMA1 (nuclear mitotic apparatus protein 1)
- BICD2 (BICD cargo adaptor 2)
- KDM1A (lysine demethylase 1A)
- SF3B1 (splicing factor 3b subunit 1)
- CRTC2 (CREB regulated transcription coactivator 2)
- CREB1 (cAMP responsive element binding protein 1)
- TBC1D8B (TBC1 domain family member 8B)
- HNRNPH1 (heterogeneous nuclear ribonucleoprotein H1)
- EPS15L1 (epidermal growth factor receptor pathway substrate 15 like 1)
- HSPA2 (heat shock protein family A (Hsp70) member 2)
- HSPA1A (heat shock protein family A (Hsp70) member 1A)
- SEL1L2 (SEL1L2 adaptor subunit of SYVN1 ubiquitin ligase)
- DCD (dermcidin)
- HSPA1B (heat shock protein family A (Hsp70) member 1B)
- DDX5 (DEAD-box helicase 5)
- TAF1L (TATA-box binding protein associated factor 1 like)
- DSG1 (desmoglein 1)
- MED25 (mediator complex subunit 25)
- MED8 (mediator complex subunit 8)
- ACTG2 (actin gamma 2, smooth muscle)
- SLIRP (SRA stem-loop interacting RNA binding protein)
- MED13 (mediator complex subunit 13)
- LMNA (lamin A/C)
- MYH9 (myosin heavy chain 9)
- H2BC10 (H2B clustered histone 10)
- HNRNPU (heterogeneous nuclear ribonucleoprotein U)
- KLC4 (kinesin light chain 4)
- TAF10 (TATA-box binding protein associated factor 10)
- TAF6 (TATA-box binding protein associated factor 6)
- MEF2C (myocyte enhancer factor 2C)
- UBQLN1 (ubiquilin 1)
- FRMPD3 (FERM and PDZ domain containing 3)
- SSBP4 (single stranded DNA binding protein 4)
- THAP4 (THAP domain containing 4)
- MYOM3 (myomesin 3)
- MED12 (mediator complex subunit 12)
- MED15 (mediator complex subunit 15)
- TRIP13 (thyroid hormone receptor interactor 13)
- CREM (cAMP responsive element modulator)
- TUBA1C (tubulin alpha 1c)
- FCSK (fucose kinase)
- HDAC1 (histone deacetylase 1)
- FLNA (filamin A)
- HSPA6 (heat shock protein family A (Hsp70) member 6)
- HSPA1L (heat shock protein family A (Hsp70) member 1 like)
- MED4 (mediator complex subunit 4)
- RPS5 (ribosomal protein S5)
- HSP90AB1 (heat shock protein 90 alpha family class B member 1)
- H2AC14 (H2A clustered histone 14)
- MED24 (mediator complex subunit 24)
- TOP2A (DNA topoisomerase II alpha)
- VIM (vimentin)
